Organism: Homo sapiens
Source: ChEA3, ARCHS4 co-expression library
Content: the 300 genes whose expression follows the factor's most closely across public RNA-seq samples

Co-expressed genes (300):
ELL2P2, YPEL5P1, CICP3, CRIPTO, L1TD1, TERF1, SRP9, MEP1AP4, USP44, SLC16A1, MSH2, G3BP1, OR52B4, PTGES3, HDAC2, NPM1, NAE1, NUDT21, TRIM71, POLR3G, CD24, SINHCAF, MORF4L1, DNMT3B, KRT90P,
PAICS, PHC1, VRTN, SMARCAD1, CCNG1, SPATA31B1P, HELLS, CXADR, BCAT1, SEPHS1, CYCSP2, ZIC3, ENAH, G3BP2, SSB, LDHB, IDH1, RPL12P22, SALL2, CCT8, GDI2, UGP2, LIN28A, HSPD1, XRCC5,
FNBP1L, CSE1L, PHF6, IPO5, TMEM167A, QSER1, ZFAND6, ABHD12B, HHLA1, SNRPE, HNRNPA1, ZFP42, EXOC5, CNMD, FZD7, RBM12B, MAPK6, SET, HAUS6, PSIP1, ZNF146, C13orf42, AASS, USO1, NLGN4X,
PRPF40A, MSH6, PPAT, AK4, N4BP2, SMC3, RBBP4, SLC7A3, SEMA6A, VASH2, TET1, SERBP1, SALL4, XPO1, PSAT1, YES1, SNRPN, GULP1, NR6A1, UBE2V2, WDHD1, TNPO1, NAP1L1, IGF2BP3, API5,
BZW1, ADH5, HNRNPA2B1, DPPA4, HNRNPC, LARS1, ABCE1, SUMO2, ZSCAN10, ZNF644, RIF1, ZNF281, TARS1, RAN, HMGB3, FKBP3, VBP1, EIF1AX, IPO7, BTF3L4, TFAM, NLN, DHX15, ZIC2, DCP2,
LIN28B, HSP90AB1, SUPT16H, WNK3, SKIL, SLC16A14, NANOG, ZNF260, ANKRD18CP, MSMO1, PFN2, MORF4L2, NFYB, NASP, NAA15, WDR75, LARP4, SUMO1, TMTC3, SYNCRIP, LRRN1, JADE1, STMN1, DNA2, VMA21,
EIF4E, GPC4, PTPRG, LRRC40, BEND3, APELA, MRPL42, KLHL23, JARID2, MAD2L1, BUB1B, LRPPRC, RCN2, ARPC1B, LRRK1, IARS1, ATP11C, SMARCA5, UBLCP1, H2AZ1, PIK3C2A, CPSF2, RBM12, PODXL, IGF2BP1,
FUBP1, SC5D, TMPO, CAND1, AZIN1, ANXA11, HMGCS1, SRSF1, CPSF6, CNOT7, CAPRIN1, RRAS2, HLTF, NDC1, CBX5, ANOS1, SLC2A13P1, PRKCI, DCPH1, LYPLA1, CPSF3, DDX21, AGPAT5, ZNF322, CALM2,
GPR176, EIF3E, U2SURP, RPRD1A, CECR2, KDM5B, PAWR, ZNF678, TMX1, MVP, NUDCD1, ACVR2B, USP9X, TCEA1, ZIC5, RARS1, HMGCR, NARS1, GJA1, DCAF13, ADIG, TCEAL8, TTK, TSPAN6, AASDHPPT,
G2E3, RO60, MAPK8, MDN1, SRSF3, PRDM14, CEBPZ, TAGLN2, LARP7, PTBP2, NUDT10, SUB1, DENR, MYH10, ZNF649, CLDN6, FRAS1, EIF3M, DESI2, DNAJA2, CCT2, ZNF138, WRN, SUV39H2, ARMC1,
ZNF443, CYP51A1, CCNJ, KIF20B, SMARCC1, TIA1, HSPA8, HEATR1, AP1S2, KLHL7, SLC39A10, NREP, SUGT1, TMSB15A, TSR1, NAA50, IL17RD, CHML, HNRNPU, CBX3, CUL5, BNIP3P17, ADGRL2, ZNF708, CCT4,
MRPL3, MLLT11, RPL39L, RBPMS2, CDH2, HMGB1, ZNF254, ARL5A, ZNF883, DSCC1, TCP1, BUB1, ARMCX2, SLC38A1, ESRP1, CYBA, YWHAQ, SKA3, EPHA1, BEND4, UBE2K, LOC102724560, TARDBP, GSTA4, RCC2

Transcription factor: ZNF770 (zinc finger protein 770)
